Organism: Homo sapiens
Source: Harmonizome dataset CTD Gene-Chemical Interactions
Set type: chemical
Association: gene-chemical associations by manual literature curation
Measurement: association by literature curation

Genes (9):
- VEGFA (vascular endothelial growth factor A)
- ACE (angiotensin I converting enzyme)
- PDE11A (phosphodiesterase 11A)
- GPR35 (G protein-coupled receptor 35)
- PDE9A (phosphodiesterase 9A)
- TNF (tumor necrosis factor)
- MAPK1 (mitogen-activated protein kinase 1)
- NOS2 (nitric oxide synthase 2)
- MAPK3 (mitogen-activated protein kinase 3)

Set: zaprinast
Link: http://ctdbase.org/detail.go?type=chem&acc=C011145
